GO term: acrosomal vesicle
Species: Gallus gallus
Database: Gene Ontology annotations
Description: A structure in the head of a spermatozoon that contains acid hydrolases, and is concerned with the breakdown of the outer membrane of the ovum during fertilization. It lies just beneath the plasma membrane and is derived from the lysosome.
Identifier: GO:0001669
Synonyms: acrosomal granule; acrosome
Parent terms: is a secretory granule
Child terms with annotated genes: acrosomal membrane (13); acrosomal matrix (1)
Aspect: cellular component
Evidence codes: IBA biological aspect of ancestor; IEA electronic annotation; ISS sequence or structural similarity

Genes annotated directly (1):
- CFAP65 (cilia and flagella associated protein 65): located in, IEA; ISS

Genes annotated directly: located in, IEA (30):
- CALCR (calcitonin receptor)
- SPACA1 (sperm acrosome associated 1)
- ATP8B3 (ATPase phospholipid transporting 8B3)
- GOLGA1 (golgin A1)
- MORN3 (MORN repeat containing 3)
- HEXB (hexosaminidase subunit beta)
- STK31 (serine/threonine kinase 31)
- VDAC2 (voltage dependent anion channel 2)
- PLCZ1 (phospholipase C zeta 1)
- SPATA16 (spermatogenesis associated 16)
- RACGAP1 (Rac GTPase activating protein 1)
- FNDC3A (fibronectin type III domain containing 3A)
- ATP8B4 (ATPase phospholipid transporting 8B4 (putative))
- SCNN1A (sodium channel epithelial 1 alpha subunit)
- SPAG17 (sperm associated antigen 17)
- A0A8V0Y7Z6
- ATP6V0A2 (ATPase H+ transporting V0 subunit a2)
- SLIRP (SRA stem-loop interacting RNA binding protein)
- RAB2A (RAB2A, member RAS oncogene family)
- PLA2G10 (phospholipase A2 group X)
- TCTEX1D4 (Tctex1 domain containing 4)
- SLC9A8 (solute carrier family 9 member A8)
- NCF2 (neutrophil cytosolic factor 2)
- POMT1 (protein O-mannosyltransferase 1)
- IFT20 (intraflagellar transport 20)
- ABHD2 (abhydrolase domain containing 2)
- CAPN11 (calpain 11)
- A0A8V1ADX9
- DLD (dihydrolipoamide dehydrogenase)
- RAB3A (RAB3A, member RAS oncogene family)

Genes annotated directly: is active in, IBA (7):
- ACRL (acrosin-like)
- IMPAD1 (inositol monophosphatase domain containing 1)
- LOC425470 (zona pellucida-binding protein 2-like)
- SPAM1 (sperm adhesion molecule 1)
- TCP11 (t-complex 11)
- TMPRSS12 (transmembrane serine protease 12)
- TRIM36 (tripartite motif containing 36)

Genes annotated directly: is active in, IBA | located in, IEA (8):
- ACRBP (acrosin binding protein)
- ENKUR (enkurin, TRPC channel interacting protein)
- HYAL3 (hyaluronoglucosaminidase 3)
- IQUB (IQ motif and ubiquitin domain containing)
- LRGUK (leucine rich repeats and guanylate kinase domain containing)
- SPACA9 (sperm acrosome associated 9)
- ZPBP1 (zona pellucida binding protein 1)
- ZPBP2 (zona pellucida binding protein 2)

Further genes annotated to more specific terms (8):
- BSG (basigin)
- CAV1 (caveolin 1)
- CAV2 (caveolin 2)
- SLC2A14 (solute carrier family 2 member 14)
- TEKT3 (tektin 3)
- TRIP11 (thyroid hormone receptor interactor 11)
- USP8 (ubiquitin specific peptidase 8)
- VPS13B (vacuolar protein sorting 13 homolog B)
